Organism: Homo sapiens
Source: Harmonizome dataset DisGeNET Gene-Disease Associations
Set type: disease
Association: gene-disease associations curated from genetic association studies
Measurement: genetic association by data aggregation from genome-wide association and other genetic association studies

Genes (98):
SLC52A3, COG4, CFL1, PRICKLE2, MUC1, MAPK8, WSCD1, MBL2, PTGS2, MAPK9, ARG1, IGFBP1, HADH, CDX2, VEGFA, HRAS, SOD2, MYC, MDM2, EFNB2, CPS1, GSTO1, PSCA, PRDX1, PEBP1,
CDKN2A, ERGIC3, CAT, FOXM1, GSTA4, PBLD, TSLIG1, ALDH2, TRIO, BCAT2, NR1I3, STAT5A, PRKAA1, CD36, CEBPA, TPM4, TMEM132D, ATP5F1B, EXOSC2, ACY1, TP53, TTLL9, SIX3, SERPINB3, DDX54,
ACADSB, MPO, IFT88, CCDC134, TSC2, SULF1, ANXA4, AKT1, NOP16, MAGED4, AOPEP, SMAD4, EGF, PSD2, UQCR11, RET, KRT8, CCND1, HIGD2A, PHB1, TNK2, ACTC1, PIM1, GJB1, STAT3,
IGF2, SIRPA, PRKG1, SOCS4, IL6, ZBTB20, MAP2K7, DPP10, FTH1, CALCA, PGM1, COL23A1, TRIT1, IRS1, ALDH4A1, CDH1, EIF4EBP1, CHN2, MGMT, YIF1A, GSTP1, ABL1, CISH

Gene set: Condition, Preneoplastic
Link: https://www.disgenet.org/browser/0/1/0/C0282313
